# Protrusion of tongue

Organism: Homo sapiens
Source: DisGeNET, all sources
Class: Finding

Score 0.1 to 0.3 (27):
- ATRX (ATRX chromatin remodeler)
- CHUK (component of inhibitor of nuclear factor kappa B kinase complex)
- CLIC2 (CLIC family member 2)
- DNMT3B (DNA methyltransferase 3 beta)
- GATA1 (GATA binding protein 1)
- HELLS (helicase, lymphoid specific)
- LAMA2 (laminin subunit alpha 2)
- MGAT2 (alpha-1,6-mannosyl-glycoprotein 2-beta-N-acetylglucosaminyltransferase)
- NFIX (nuclear factor I X)
- PEX1 (peroxisomal biogenesis factor 1)
- PTH1R (parathyroid hormone 1 receptor)
- TAF1 (TATA-box binding protein associated factor 1)
- TPO (thyroid peroxidase)
- UBE3A (ubiquitin protein ligase E3A)
- PIGQ (phosphatidylinositol glycan anchor biosynthesis class Q)
- NRXN1 (neurexin 1)
- ZBTB24 (zinc finger and BTB domain containing 24)
- VPS13A (vacuolar protein sorting 13 homolog A)
- CCDC22 (CCC complex scaffolding subunit CCDC22)
- SLC25A24 (solute carrier family 25 member 24)
- MAGEL2 (MAGE family member L2)
- INPP5E (inositol polyphosphate-5-phosphatase E)
- FAM20C (FAM20C golgi associated secretory pathway kinase)
- FTO (FTO alpha-ketoglutarate dependent dioxygenase)
- EHMT1 (euchromatic histone lysine methyltransferase 1)
- CDCA7 (cell division cycle associated 7)
- COG7 (component of oligomeric golgi complex 7)

UMLS: C0241442
